microRNA set: positive regulation of peptidase activity
Species: Homo sapiens
Database: miEAA, miRPathDB GO Biological process mature

microRNAs (15):
hsa-let-7a-2-3p, hsa-miR-155-5p, hsa-miR-21-5p, hsa-miR-34a-5p, hsa-miR-133b, hsa-miR-200a-3p, hsa-miR-323a-3p, hsa-miR-199a-5p, hsa-miR-34a-3p, hsa-miR-200c-3p, hsa-let-7g-3p, hsa-miR-200b-3p, hsa-miR-205-5p, hsa-miR-106a-5p, hsa-miR-125b-5p
